# THAP6 (THAP domain containing 6)

Organism: Homo sapiens
Source: DoRothEA, low-confidence levels D and E
Confidence scale: A (highest, curated) to E (lowest, predicted from motifs or co-expression)

Confidence E, positive mode of regulation (496):
AASDH, ABHD18, ABITRAM, ABRAXAS1, ACADSB, ACP6, ACTR6, AGO4, AK9, AKAP10, AKAP9, AKIP1, ALG10B, AMZ2, ANGEL2, ANKAR, ANKRA2, AP4S1, APH1B, ARID4A, ARID4B, ARL14EP, ARV1, ASTE1, ATF7IP,
ATG14, ATM, AVL9, BAZ2B, BBIP1, BBS10, BBS2, BBS4, BCLAF3, BKGD, BLZF1, BOD1L1, BRCA1, BRCC3, BRD7, BROX, BTBD8, C11orf71, C12orf76, C17orf75, C2CD5, C4orf36, C5orf34, C6orf62, C8orf44,
C9orf85, CARF, CASP8AP2, CBR4, CCDC112, CCDC122, CCDC125, CCDC39, CCDC66, CCDC91, CCP110, CDC23, CDC40, CDKAL1, CDNF, CEBPZOS, CENPC, CEP120, CEP295, CEP44, CEP57, CEP63, CEP97, CFAP418, CHMP5,
CLASP2, CNOT7, COA1, COA5, COG1, COG6, COQ6, COX11, COX15, CPSF6, CRBN, CRYZL1, CTDSPL2, CUL4B, CUL5, CYB5R5, DBT, DCAF16, DCAF8, DDHD2, DDX17, DDX59, DENR, DET1, DHFR2,
DHX57, DIDO1, DMAC2L, DMXL1, DNAAF10, DNAJB14, DNAJC19, DNAJC24, DOP1A, DPP8, DPY19L4, DUS4L, DYNC2LI1, DZIP3, EBAG9, EDRF1, EEF1AKMT2, EFCAB7, ELMOD2, EMC2, ENTPD5, EPM2AIP1, ERI2, ERLIN2, ERMARD,
ERVW-1, ESCO1, ETAA1, ETFBKMT, EXD2, EXOC1, EXOSC9, FAM114A2, FAM120AOS, FAM120B, FAM149B1, FAM161A, FAM185A, FAM217B, FAM227B, FAM76B, FAN1, FANCL, FBXL4, FBXO22, FBXO25, FBXO3, FBXO4, FKTN, FPGT,
FRA10AC1, FSIP2, GABPA, GATAD1, GCC2, GCFC2, GIN1, GLE1, GOLGA1, GOLGA8N, GOLGA8R, GOLPH3L, GOPC, GPALPP1, GPRASP2, GSAP, GTF3C3, GTPBP10, GUF1, HAUS3, HELQ, HIF1AN, HPS3, HYKK, ICE2,
IDS, IFT25, IFT74, IFT81, IFT88, IKZF5, INTS2, INTS8, KANSL1L, KBTBD3, KCTD18, KDM3B, KHDC4, KICS2, KLHL12, KLHL20, KLHL27, KLHL28, KPNA5, KRIT1, L2HGDH, LANCL1, LCORL, LDB1, LETMD1,
LIAS, LIPT1, LMBRD2, LMLN, LONP2, LRIG2, LRRC39, LTN1, LYPLAL1, LYRM7, MAPKAPK5, MARF1, MBTD1, MCM9, MED23, MED6, METTL14, METTL15, METTL5, METTL6, MFSD8, MICU2, MIGA1, MINDY3, MKS1,
MLH3, MRE11, MRPS14, MRS2, MTAP, MTERF2, MTMR4, MTNAP1, MTR, MTX3, N4BP2L2, NAPEPLD, NBPF11, NEK9, NEMP1, NHLRC2, NHLRC3, NKAP, NOTCH2NLA, NSUN3, NUBPL, NUDT12, NUDT6, NUP133, NUP37,
NUP43, OARD1, OCIAD1, OGA, OGT, ORC3, ORC4, PAAF1, PACRGL, PARP11, PARP2, PCBD2, PEX1, PEX2, PEX3, PGGT1B, PHF3, PHF7, PHIP, PHOSPHO2, PIAS2, PIGN, PKN2, PMPCB, PMS2,
POLI, POT1, PPIL3, PPIP5K2, PPWD1, PREPL, PSIP1, PTCD2, PTPN4, PUM2, PURA, PUS10, RAB11FIP2, RAD50, RARS2, RASA1, RBBP4, RBM26, RBM43, RCHY1, RCN2, RCOR3, REPS1, RFC1, RFXAP,
RHBDD1, RMDN1, RNF141, RNF170, RNPC3, RPAIN, RPAP2, RPP30, RPRD1A, RPRD2, RRAGB, RSPRY1, RTCA, RTTN, RUFY2, RWDD3, SAXO6, SCRN3, SCYL3, SDCCAG8, SECISBP2, SENP2, SENP6, SENP7, SEPSECS,
SETDB1, SETDB2, SKIC3, SKIC8, SKP2, SLC25A36, SLC2A11, SLC35A3, SLC35E3, SLC46A3, SLF1, SLF2, SMARCAD1, SNAPC3, SNRNP48, SNX13, SNX14, SP4, SPAG16, SPEF2, SPG11, SPIN3, STAM2, STAMBP, STRADB,
STX17, STX7, SUDS3, SUPT20H, SWT1, TAF1, TARBP1, TASOR, TATDN3, TBC1D23, TBP, TCEANC2, TCTN1, TDRD3, TENT2, TERF1, THAP5, THUMPD1, TMEM106B, TMEM116, TMEM161B, TMEM168, TMEM209, TMEM67, TNKS,
TOGARAM1, TRAPPC11, TRAPPC13, TRAPPC6B, TRIM23, TRIM66, TRMT10B, TRMT13, TRMT1L, TRUB1, TSLIG2, TTC12, TTC21B, TTC32, TUBGCP3, TYW5, U2SURP, UBE3A, UBN2, UBR2, UBXN7, UFL1, UNKL, USF3, USP30,
USP33, USP40, VIPAS39, VPS36, VPS39, VPS50, VPS52, VTA1, WASHC4, WBP2NL, WDR11, WDR31, WDR48, WDR88, YAE1, YIPF4, ZBED5, ZBED8, ZBTB26, ZBTB37, ZBTB41, ZC2HC1A, ZC3H6, ZC3H8, ZCCHC4,
ZCCHC9, ZDHHC17, ZDHHC6, ZFP14, ZFP30, ZFP62, ZFP90, ZKSCAN3, ZMAT1, ZMYM4, ZNF148, ZNF169, ZNF175, ZNF19, ZNF197, ZNF225, ZNF226, ZNF23, ZNF234, ZNF25, ZNF254, ZNF268, ZNF280D, ZNF292, ZNF302,
ZNF322, ZNF33A, ZNF33B, ZNF345, ZNF354C, ZNF383, ZNF396, ZNF397, ZNF417, ZNF429, ZNF441, ZNF461, ZNF491, ZNF507, ZNF510, ZNF518A, ZNF529, ZNF546, ZNF572, ZNF573, ZNF585A, ZNF594, ZNF596, ZNF599, ZNF606,
ZNF619, ZNF621, ZNF623, ZNF627, ZNF662, ZNF665, ZNF677, ZNF701, ZNF717, ZNF736, ZNF765, ZNF766, ZNF776, ZNF780A, ZNF790, ZNF839, ZNF84, ZRANB2, ZSCAN12, ZSCAN26, ZXDC
